DDX28
Homo sapiens, Harmonizome dataset Pathway Commons Protein-Protein Interactions

DEAD (Asp-Glu-Ala-Asp) box polypeptide 28. DEAD box proteins, characterized by the conserved motif Asp-Glu-Ala-Asp (DEAD), are putative RNA helicases. They are implicated in a number of cellular processes involving alteration of RNA secondary structure, such as translation initiation, nuclear and mitochondrial splicing, and ribosome and spliceosome assembly. Based on their distribution patterns, some members of the DEAD box protein family are believed to be involved in embryogenesis, spermatogenesis, and cellular growth and division. This gene is intronless. It encodes an RNA-dependent ATPase. The encoded protein is localized in the mitochondria and the nucleus, and can be transported between the mitochondria and the nucleus. [provided by RefSeq, Jul 2008] (NCBI Entrez Gene Database, 55794)

Link: http://www.ncbi.nlm.nih.gov/gene/55794
Set type: interacting protein
Association: protein-protein associations from low-throughput or high-throughput protein-protein interaction data
Measurement: association by data aggregation

Genes (623):
AARS2, AASS, ABCB7, ACAD9, ACADVL, ACOT9, ACTA2, ACTG2, AFG3L2, AGK, AIFM1, AIMP1, AIMP2, AKAP1, AKAP8, ALDH18A1, ALDH1B1, ALDH1L2, ALDH2, ALYREF, ANXA2, AP2M1, APOB, ASPH, ATAD3A,
ATAD3B, ATP5F1A, ATP5F1B, ATP5F1C, ATP5F1D, ATP5MG, ATP5PB, ATP5PD, ATP6V1A, ATP6V1D, ATP6V1H, BCAS2, BCLAF1, BMS1, BYSL, C1QBP, CAPRIN1, CASP8, CAVIN1, CAVIN3, CCDC180, CCDC59, CCDC86, CDC42, CDC5L,
CDH1, CHCHD1, CIRBP, CKAP4, CLPX, CNBP, CNP, COA5, COQ8A, COX4I1, CPSF1, CPSF2, CPSF6, CPSF7, CPT1A, CPT2, CSTF3, CTCF, CUL3, DAP3, DARS1, DAZAP1, DBT, DDOST, DDRGK1,
DDX1, DDX17, DDX18, DDX21, DDX27, DDX3X, DDX47, DDX5, DDX50, DDX54, DDX56, DDX6, DHCR24, DHX15, DHX30, DHX9, DKC1, DLD, DLST, DNAJA3, DNAJC13, DNAJC9, DNM2, DPY30, E2F4,
ECH1, ECI1, EFTUD2, EIF2AK2, EIF2S1, EIF2S3, EIF3A, EIF3C, EIF3E, EIF4A1, ELAVL1, EMG1, ENO1, EPB41, EPB41L1, EPRS1, ERAL1, ERLIN2, ESF1, ESYT1, ESYT2, ETFA, EWSR1, EXOSC5, EXOSC6,
FAM120A, FAR1, FARS2, FASTKD1, FASTKD2, FBL, FGFBP1, FIP1L1, FLAD1, FMR1, FUBP1, FUS, FXR1, G3BP1, G3BP2, GADD45GIP1, GDF15, GDI2, GEMIN4, GFAP, GLDC, GLUD1, GNL2, GNL3, GPATCH4,
GRPEL1, GRSF1, GRWD1, GTF3C1, GTF3C2, GTF3C4, GTF3C5, GTPBP10, H1-10, H1-5, H4C6, HACD3, HADHA, HADHB, HARS2, HDHD5, HDLBP, HEXIM1, HK1, HNF4A, HNRNPA0, HNRNPA1, HNRNPA2B1, HNRNPA3, HNRNPAB,
HNRNPC, HNRNPD, HNRNPDL, HNRNPF, HNRNPH1, HNRNPH2, HNRNPK, HNRNPL, HNRNPM, HNRNPR, HNRNPU, HNRNPUL2, HP1BP3, HPSE, HSD17B10, HSPA1B, HSPA5, HSPA8, HSPA9, HSPD1, IARS1, IGF2BP1, IGF2BP2, IGF2BP3, ILF2,
ILF3, IMMT, IQGAP1, IRS4, ISCA1, KARS1, KCTD12, KHSRP, KPNA2, KPNB1, KRT8, LAMA5, LAMTOR3, LARP1, LARP4, LARP7, LARS1, LETM1, LGSN, LIG3, LIN28B, LLGL2, LLPH, LONP1, LRPPRC,
LRRC59, LSM3, LYAR, LYZ, MAGT1, MALSU1, MARK2, MARS1, MATR3, MCAT, MCCC2, MCM3, MCM5, MCU, ME2, METTL17, MFF, MGME1, MICU2, MMAB, MMUT, MOGS, MOV10, MPG, MPHOSPH10,
MRM1, MRM3, MRPL1, MRPL10, MRPL11, MRPL12, MRPL13, MRPL14, MRPL15, MRPL16, MRPL17, MRPL18, MRPL19, MRPL2, MRPL20, MRPL21, MRPL22, MRPL24, MRPL27, MRPL28, MRPL3, MRPL32, MRPL37, MRPL39, MRPL4,
MRPL40, MRPL41, MRPL42, MRPL43, MRPL44, MRPL46, MRPL47, MRPL48, MRPL49, MRPL50, MRPL51, MRPL52, MRPL54, MRPL55, MRPL58, MRPL9, MRPS10, MRPS11, MRPS12, MRPS14, MRPS15, MRPS16, MRPS17, MRPS18A, MRPS18B,
MRPS2, MRPS21, MRPS22, MRPS23, MRPS24, MRPS25, MRPS26, MRPS27, MRPS28, MRPS30, MRPS31, MRPS34, MRPS35, MRPS5, MRPS6, MRPS7, MRPS9, MRRF, MSH2, MSH3, MTDH, MTG1, MTIF2, MTPAP, MTRES1,
MTREX, MYBBP1A, MYO9A, NAA38, NAP1L1, NARS1, NAT10, NCAPD3, NDUFA13, NDUFA9, NDUFAF3, NDUFS1, NDUFS2, NDUFS3, NDUFS8, NDUFV1, NEFH, NGRN, NIPSNAP1, NME4, NOA1, NOC2L, NOC3L, NOC4L, NOL7,
NOM1, NONO, NOP14, NOP16, NOP2, NOP53, NOP56, NOP58, NOP9, NSUN2, NSUN4, NUCLEOLIN, NUDT21, OAT, OGDH, OXA1L, PABPC1, PABPN1, PARP1, PARS2, PCBP1, PCBP2, PCCB, PCDH7, PDK3,
PES1, PGAM5, PHB1, PHB2, PICALM, PKP3, PLCD3, PLK1, PLRG1, PMPCA, PMPCB, PNO1, PNPLA6, PNPT1, POLDIP2, POLDIP3, POLR1A, POLR1C, POLR1G, POLR2E, POLRMT, POP1, PPIA, PPP1R10, PRDX4,
PRDX5, PRKDC, PRMT1, PRORP, PRPF19, PRPF3, PRPF4, PRPF6, PSMC6, PTBP1, PTBP3, PTCD1, PTCD3, PTRH1, PUF60, PUM3, PUS1, PUSL1, PYCR2, QARS, RAB10, RAB11B, RALY, RARS1, RARS2,
RBFA, RBM14, RBM15, RBM19, RBM26, RBM3, RBM39, RBM4, RBM42, RBMS2, RBMX, RBMXL2, RCC1L, RPA1, RPA2, RPA3, RPL10, RPL15, RPL17, RPL18, RPL19, RPL21, RPL22, RPL23, RPL23A,
RPL24, RPL26, RPL26L1, RPL27, RPL27A, RPL3, RPL31, RPL32, RPL35, RPL36, RPL36A, RPL38, RPL4, RPL5, RPL6, RPL7A, RPL8, RPLP2, RPN1, RPS10, RPS11, RPS12, RPS13, RPS14, RPS15,
RPS15A, RPS17, RPS18, RPS2, RPS23, RPS24, RPS25, RPS26, RPS27, RPS27L, RPS28, RPS29, RPS3, RPS3A, RPS4X, RPS6, RPS7, RPS8, RPS9, RPSA, RPUSD3, RPUSD4, RRP12, RSL1D1, RTCB,
RTRAF, SARS2, SART1, SDAD1, SDHA, SEC31B, SEPSECS, SERBP1, SF3B1, SF3B2, SF3B3, SFPQ, SFXN1, SGPL1, SH3KBP1, SHMT2, SLC1A3, SLC25A1, SLC25A10, SLC25A11, SLC25A12, SLC25A13, SLC25A18, SLC25A3, SLC25A4,
SLC25A5, SLC25A6, SLC27A2, SLC3A2, SLIRP, SLTM, SNRNP200, SNRNP70, SNRPA1, SNRPB, SNRPB2, SNRPC, SNRPD1, SNRPD2, SNRPD3, SOX15, SREK1, SRP14, SRP9, SRPRB, SRSF1, SRSF11, SSB, SSBP1, SSR4,
STAU1, STOML2, SUB1, SUCLA2, SUPV3L1, SYNCRIP, SYNE1, TAB1, TAB3, TAF15, TARDBP, TARS2, TCIRG1, TEFM, TFAM, TFB1M, TFB2M, THNSL1, THRAP3, TIAL1, TIMM21, TJP1, TMEM43, TMLHE, TOP1,
TOP3A, TPI1, TRA2B, TRIM28, TRMT10C, TRMT112, TRMT6, TRMT61A, TRUB2, TSLIG3B, TSR1, TUBA1A, TUBA1C, TUBB, TUFM, TWNK, U2AF2, UBA52, UBR5, UFL1, UQCRC1, UQCRC2, UQCRFS1, USP10, USP39,
USP54, UTP14A, UTP23, UTP3, VARS2, VDAC1, VDAC3, XRCC1, XRCC5, XRCC6, XRN2, YARS2, YBX1, YBX2, YBX3, YME1L1, ZC3H4, ZC3HAV1, ZCCHC3, ZFP91, ZFR, ZNF326, ZNF787
